Relations of Homo sapiens SLC6A13 in MSigDB transcription factor motif sets, through Pathway Commons

SLC6A13 has its expression controlled by CDC5L; GCM1.